# P-type magnesium transporter activity

Organism: Rattus norvegicus
Source: Gene Ontology annotations
Aspect: molecular function
Evidence codes: IEA electronic annotation; ISO sequence orthology

Enables the transfer of a solute or solutes from one side of a membrane to the other according to the reaction: ATP + H2O + Mg2+(out) = ADP + phosphate + Mg2+(in).

Genes annotated directly (1):
- Tmem94 (transmembrane protein 94): enables, IEA; ISO

Identifier: GO:0015444
Synonyms: magnesium importing ATPase activity
Parent terms: is a magnesium ion transmembrane transporter activity; is a P-type ion transporter activity; is a ATPase-coupled monoatomic cation transmembrane transporter activity
